# erythropoietin-mediated signaling pathway

Organism: Rattus norvegicus
Source: Gene Ontology annotations
Aspect: biological process
Evidence codes: IBA biological aspect of ancestor; IEA electronic annotation; ISO sequence orthology; ISS sequence or structural similarity

The series of molecular signals initiated by erythropoietin (EPO) binding to the erythropoietin receptor (EPO-R) on the surface of a target cell, and ending with the regulation of a downstream cellular process, e.g. transcription.

Genes annotated directly (5):
- Epo (erythropoietin): involved in, ISS; IBA; IEA; ISO
- Epor (erythropoietin receptor): involved in, IBA; ISO
- Jak2 (Janus kinase 2): involved in, IEA; ISO
- Kit (KIT proto-oncogene receptor tyrosine kinase): involved in, ISO
- Stat5b (signal transducer and activator of transcription 5B): involved in, ISO

Identifier: GO:0038162
Synonyms: EPO-R signaling pathway; erythropoietin receptor signaling pathway
Parent terms: is a cytokine-mediated signaling pathway; part of cellular response to erythropoietin
